# Glia cells, Blood

Organism: Mus musculus
Source: singleCellBase
Tissue: Blood

Markers, PMID 32234482 (4):
Aldoc, Dbi, Gli3, Slc1a3

Subtypes: Radial glia cells
Papers: Cortical Neural Stem Cell Lineage Progression Is Regulated by Extrinsic Signaling Molecule Sonic Hedgehog
